response to pain
Homo sapiens, Gene Ontology annotations

Any process that results in a change in state or activity of a cell or an organism (in terms of movement, secretion, enzyme production, gene expression, etc.) as a result of a pain stimulus. Pain stimuli cause activation of nociceptors, peripheral receptors for pain, include receptors which are sensitive to painful mechanical stimuli, extreme heat or cold, and chemical stimuli.

Identifier: GO:0048265
Synonyms: physiological response to pain
Parent terms: is a multicellular organismal response to stress
Child terms with annotated genes: behavioral response to pain (14)
Aspect: biological process
Evidence codes: IEA electronic annotation; ISS sequence or structural similarity

Genes annotated directly (6):
- GCH1 (GTP cyclohydrolase 1): involved in, ISS
- MRGPRX2 (MAS related GPR family member X2): involved in, ISS
- PRKCG (protein kinase C gamma): involved in, ISS; IEA
- RELN (reelin): involved in, ISS
- RET (ret proto-oncogene): involved in, ISS; IEA
- TMEM45B (transmembrane protein 45B): involved in, ISS; IEA

Genes annotated directly: involved in, IEA (5):
UCN EDNRB TSPO ATAT1 SCN11A

Further genes annotated to more specific terms (12):
- AKT1 (AKT serine/threonine kinase 1)
- TACR1 (tachykinin receptor 1)
- LPAR5 (lysophosphatidic acid receptor 5)
- SCN3A (sodium voltage-gated channel alpha subunit 3)
- ADAM11 (ADAM metallopeptidase domain 11)
- SCN10A (sodium voltage-gated channel alpha subunit 10)
- GRIA1 (glutamate ionotropic receptor AMPA type subunit 1)
- THBS4 (thrombospondin 4)
- P2RX4 (purinergic receptor P2X 4)
- THBS1 (thrombospondin 1)
- MTOR (mechanistic target of rapamycin kinase)
- CAPN2 (calpain 2)
